multivesicular body-lysosome fusion
Homo sapiens, Gene Ontology annotations

The organelle membrane fusion process in which the membrane of a multivesicular body fuses with a lysosome to create a hybrid organelle.

Identifier: GO:0061763
Synonyms: fusion of multivesicular body to lysosome; fusion of MVB to lysosome; MVB-lysosome fusion
Parent terms: is a vesicle fusion; is a lysosomal membrane organization; part of endosome to lysosome transport via multivesicular body sorting pathway
Aspect: biological process
Evidence codes: IEA electronic annotation; IMP mutant phenotype; ISS sequence or structural similarity; NAS non-traceable author statement; TAS traceable author statement

Genes annotated directly (12):
- CHMP1A (charged multivesicular body protein 1A): involved in, NAS PMID:16505166
- CHMP1B (charged multivesicular body protein 1B): involved in, NAS PMID:16505166
- CHMP2A (charged multivesicular body protein 2A): involved in, NAS PMID:16505166
- CHMP2B (charged multivesicular body protein 2B): involved in, NAS PMID:16505166; TAS PMID:21118109
- CHMP3 (charged multivesicular body protein 3): involved in, NAS PMID:16505166; IMP PMID:16554368
- CHMP4A (charged multivesicular body protein 4A): involved in, NAS PMID:16505166
- CHMP4B (charged multivesicular body protein 4B): involved in, NAS PMID:16505166
- CHMP4C (charged multivesicular body protein 4C): involved in, NAS PMID:16505166
- CHMP5 (charged multivesicular body protein 5): involved in, NAS PMID:16505166
- CHMP6 (charged multivesicular body protein 6): involved in, NAS PMID:16505166
- CHMP7 (charged multivesicular body protein 7): involved in, NAS PMID:16505166
- RUFY4 (RUN and FYVE domain containing 4): involved in, ISS; IEA

Complexes and other annotated entities (1):
- ESCRT-III complex: involved in, NAS PMID:16505166; NAS PMID:16554368; TAS PMID:21118109
